Organism: Mus musculus
Source: Gene Ontology annotations
Aspect: molecular function
Evidence codes: IEA electronic annotation; ISO sequence orthology; ISS sequence or structural similarity

Genes annotated directly (1):
- Sirt2 (sirtuin 2): enables, ISS; IEA; ISO

GO term: histone benzoyllysine debenzoylase activity
Catalysis of the reaction: N(6)-benzoyl-L-lysyl-[protein] + NAD+ + H2O = 2''-O-benzoyl-ADP-D-ribose + nicotinamide + L-lysyl-[protein].
Identifier: GO:0140228
Parent terms: is a histone modifying activity
